congenital muscular dystrophy-dystroglycanopathy type A14
Homo sapiens, Rat Genome Database disease ontology annotations

A congenital muscular dystrophy-dystroglycanopathy type A that has material basis in homozygous or compound heterozygous mutation in in GMPPB on 3p21.31.

Identifier: DOID:0111233
Synonyms: congenital muscular dystrophy-dystroglycanopathy A14; congenital muscular dystrophy-dystroglycanopathy with brain and eye anomalies type A14; MDDGA14; muscular dystrophy-dystroglycanopathy (congenital with brain and eye anomalies), Type A, 14; Walker-Warburg syndrome or muscle-eye-brain disease, GMPPB-related
Parent terms: is a congenital muscular dystrophy-dystroglycanopathy type A
Evidence codes: IAGP association of genotype and phenotype

Genes annotated directly (1):
- GMPPB (GDP-mannose pyrophosphorylase B): IAGP from ClinVar; IAGP from OMIM; IAGP from ClinVar PMID:16199547; 7 more
